Gene set: LINC01787
Species: Homo sapiens
Database: Enrichr library lncHUB lncRNA Co-Expression
Set type: genes whose expression correlates most with the named gene across public RNA-seq samples
Resource: https://amp.pharm.mssm.edu/lnchub/

Genes (100):
- ACSBG1 (acyl-CoA synthetase bubblegum family member 1)
- ADAM33 (ADAM metallopeptidase domain 33)
- AFAP1L1 (actin filament associated protein 1 like 1)
- AGPAT5 (1-acylglycerol-3-phosphate O-acyltransferase 5)
- ARAP3 (ArfGAP with RhoGAP domain, ankyrin repeat and PH domain 3)
- ASB17 (ankyrin repeat and SOCS box containing 17)
- ASPHD2 (aspartate beta-hydroxylase domain containing 2)
- BLM (BLM RecQ like helicase)
- C2orf66 (chromosome 2 open reading frame 66)
- CACNG8 (calcium voltage-gated channel auxiliary subunit gamma 8)
- CAMK2D (calcium/calmodulin dependent protein kinase II delta)
- CAPRIN2 (caprin family member 2)
- CNGA3 (cyclic nucleotide gated channel subunit alpha 3)
- CSMD2 (CUB and Sushi multiple domains 2)
- DBI (diazepam binding inhibitor, acyl-CoA binding protein)
- DBX2 (developing brain homeobox 2)
- DENND2A (DENN domain containing 2A)
- DMWD (DM1 locus, WD repeat containing)
- DSCAM (DS cell adhesion molecule)
- DSEL (dermatan sulfate epimerase like)
- EGFR (epidermal growth factor receptor)
- EYA4 (EYA transcriptional coactivator and phosphatase 4)
- FAM181B (family with sequence similarity 181 member B)
- FOXG1 (forkhead box G1)
- FREM2 (FRAS1 related extracellular matrix 2)
- GAB1 (GRB2 associated binding protein 1)
- GABRE (gamma-aminobutyric acid type A receptor subunit epsilon)
- GJE1 (gap junction protein epsilon 1)
- GNAS (GNAS complex locus)
- GNG7 (G protein subunit gamma 7)
- GRIA3 (glutamate ionotropic receptor AMPA type subunit 3)
- HOMER1 (homer scaffold protein 1)
- ILDR2 (immunoglobulin like domain containing receptor 2)
- INKA2 (inka box actin regulator 2)
- ITGA7 (integrin subunit alpha 7)
- JAM2 (junctional adhesion molecule 2)
- KCNF1 (potassium voltage-gated channel modifier subfamily F member 1)
- KLHL4 (kelch like family member 4)
- LANCL2 (LanC like glutathione S-transferase 2)
- LMO2 (LIM domain only 2)
- LUZP2 (leucine zipper protein 2)
- MAGI2 (membrane associated guanylate kinase, WW and PDZ domain containing 2)
- NBPF1 (NBPF member 1)
- NLGN3 (neuroligin 3)
- NLGN4X (neuroligin 4 X-linked)
- NOVA1 (NOVA alternative splicing regulator 1)
- OR2K2 (olfactory receptor family 2 subfamily K member 2)
- PAX6 (paired box 6)
- PAXBP1 (PAX3 and PAX7 binding protein 1)
- PCDHB7 (protocadherin beta 7)
- PCDHGA1 (protocadherin gamma subfamily A, 1)
- PCDHGA2 (protocadherin gamma subfamily A, 2)
- PCDHGA3 (protocadherin gamma subfamily A, 3)
- PCDHGA4 (protocadherin gamma subfamily A, 4)
- PCDHGA5 (protocadherin gamma subfamily A, 5)
- PCDHGA6 (protocadherin gamma subfamily A, 6)
- PCDHGA7 (protocadherin gamma subfamily A, 7)
- PCDHGA8 (protocadherin gamma subfamily A, 8)
- PCDHGA9 (protocadherin gamma subfamily A, 9)
- PCDHGB2 (protocadherin gamma subfamily B, 2)
- PCDHGB3 (protocadherin gamma subfamily B, 3)
- PCDHGB6 (protocadherin gamma subfamily B, 6)
- PCDHGC3 (protocadherin gamma subfamily C, 3)
- PCDHGC4 (protocadherin gamma subfamily C, 4)
- PCDHGC5 (protocadherin gamma subfamily C, 5)
- PCMTD2 (protein-L-isoaspartate (D-aspartate) O-methyltransferase domain containing 2)
- PERM1 (PPARGC1 and ESRR induced regulator, muscle 1)
- PHF19 (PHD finger protein 19)
- PLCG1 (phospholipase C gamma 1)
- POU3F2 (POU class 3 homeobox 2)
- PRDM13 (PR/SET domain 13)
- PTN (pleiotrophin)
- PTPRZ1 (protein tyrosine phosphatase receptor type Z1)
- RASSF2 (Ras association domain family member 2)
- RHOJ (ras homolog family member J)
- RIMS4 (regulating synaptic membrane exocytosis 4)
- RNF157 (ring finger protein 157)
- RPH3A (rabphilin 3A)
- SACS (sacsin molecular chaperone)
- SEC61G (SEC61 translocon subunit gamma)
- SEMA6D (semaphorin 6D)
- SETD5 (SET domain containing 5)
- SNRNP70 (small nuclear ribonucleoprotein U1 subunit 70)
- SPATA6 (spermatogenesis associated 6)
- ST8SIA5 (ST8 alpha-N-acetyl-neuraminide alpha-2,8-sialyltransferase 5)
- SUGP2 (SURP and G-patch domain containing 2)
- TANC1 (tetratricopeptide repeat, ankyrin repeat and coiled-coil containing 1)
- TAS2R7 (taste 2 receptor member 7)
- TEX12 (testis expressed 12)
- TRIM9 (tripartite motif containing 9)
- TRIO (trio Rho guanine nucleotide exchange factor)
- TSTD3P (thiosulfate sulfurtransferase like domain containing 3, pseudogene)
- VN1R1 (vomeronasal 1 receptor 1)
- ZNF177 (zinc finger protein 177)
- ZNF404 (zinc finger protein 404)
- ZNF419 (zinc finger protein 419)
- ZNF559-ZNF177 (ZNF559-ZNF177 readthrough)
- ZNF583 (zinc finger protein 583)
- ZNF596 (zinc finger protein 596)
- ZNF677 (zinc finger protein 677)
